# old growing cell tip

Organism: Nakaseomyces glabratus CBS 138
Source: Gene Ontology annotations
Aspect: cellular component
Evidence codes: IEA electronic annotation

A cell tip which has existed for at least one complete cell cycle, and at which polarized growth occurs. For example, in fission yeast the cell end that existed prior to cell division grows immediately after division, and contains a distinctive complement of proteins including actin cytoskeletal structures.

Genes annotated directly (3):
- CAGL0J05632g: located in, IEA
- CAGL0M11396g: located in, IEA
- GAS2 (1,3-beta-glucanosyltransferase): located in, IEA

Identifier: GO:0035840
Synonyms: old growing cell end
Parent terms: is a growing cell tip
